Organism: Homo sapiens
Source: Enrichr library Tissue Protein Expression from ProteomicsDB
Set type: proteins with high abundance in a cell line or tissue by mass spectrometry
Resource: https://www.proteomicsdb.org/

Genes (301):
PLEKHO2, ANKRD30B, DVL2, TRAPPC1, PRKAR1B, RFLNB, PADI2, HEPH, NUDT17, SLC36A2, TMEM132C, CCDC27, FSCB, NCF2, NFU1, DLG3, DBH, PKLR, NDUFB9, TOR1B, TMEM184B, RHOJ, TMLHE, SEC62, TRIM72,
TSPAN14, KLHL23, SRFBP1, PARP4, LRRD1, MRM1, CLDN10, GPC6, CPS1, NANP, IGF2BP3, LIN7A, NMT2, HAVCR2, CHD8, ANXA13, PRKAB2, DNAJC9, NOX4, KDM1B, GRWD1, ANKMY2, MSH3, EPG5, FAM53C,
ZNF621, POLR3A, CPXM2, ADNP2, FADS6, CLCN5, FHL5, RAB9B, MLST8, SPIN4, SLC7A11, MPDZ, DDX39A, LORICRIN, ACACA, MUC5B, CLINT1, TCIRG1, GRTP1, CAMK1, KRT13, GTF2H4, LSP1, HAMP, SDK1,
ACVR1C, ABCF3, USP1, RPL9, STARD9, RBP7, KCNMA1, UPK2, TMEM132D, PRP4K, CIAO2B, KRT4, FOLR3, DPCD, OXNAD1, SYNM, CSMD2, KCTD21, AKAP6, FHIP2B, MUC1, GAMT, EPN3, GNE, CYB561D2,
STXBP4, PRKACG, C10orf120, CDK6, PIP, PSMB10, PLD5, ITPR1, AS3MT, PTPRO, CR1, NUDT19, OMD, CHM, MAPRE2, SERPINB12, PRND, MSL1, TSLIG1, EPHA7, ZNF283, AIFM3, LOXHD1, MAP1A, PTPRA,
KBTBD11, BCL2, DMPK, SPN, GOLT1B, WDR19, NPL, MFN1, CHIT1, SLCO4C1, EMP3, CARS2, TRIM32, RAB39B, PTGR3, PPP1R13B, ABCA1, CCDC146, NHSL2, TMEM35A, VMA22, CYP4F3, GVINP1, TSPAN9, CADPS,
CHD6, PAAF1, PIK3CA, SLC12A1, SETD1B, TMEM179B, COL28A1, REG1A, BCAS2, AKR1B10, ARHGAP11A, INPP4A, MPP7, NAT1, LONRF2, GIPC2, KRT85, LILRB4, PLSCR1, FLAD1, UNC13D, PRKAB1, ATR, SPEG, KIF21A,
CEP290, UBAC1, VKORC1L1, CA4, DNAL1, FREM3, MTSS2, PKP1, TNN, DSC1, IL17RE, ARR3, PCDHGA10, RIPK1, SAA2, DDX41, SLC66A3, ABAT, HK2, SRSF11, CTNNAL1, KIAA0753, DCUN1D5, FIBP, RPL18A,
MMP11, DDHD1, SP100, XPNPEP2, FBLN7, DOCK5, DNAH11, CWC27, RAB7B, R3HDM2, ABI2, ECE2, HHIPL2, CYP11A1, WDR27, AMY2B, MYO7A, PRMT7, PAK6, UPP1, MAPKAPK3, ARHGAP35, CKM, RPS6KA2, TSC22D4,
MCEMP1, AGTPBP1, HBE1, MEIOC, RAB44, CYP17A1, CASQ1, WNT6, NDUFA8, HERC2, PRPSAP1, SLC75A1, NLRP14, MRPS22, SPATA31H1, SLC44A1, NDUFV1, SON, SLC16A8, VNN2, SRPX2, PADI4, PTPN1, GP1BA, TNFAIP2,
GAPVD1, NF1, NUMBL, ATE1, EMC8, ARHGAP15, ARHGEF19, CTDSPL2, MSTO1, PLCB4, HSD11B1, MARVELD1, FRMD7, ARIH1, ZNF566, RPL3, MAPKAPK5, RNF123, TCP11L2, RASL12, ANAPC4, ACACB, TADA2B, PCDH7, DIRAS3,
ENGASE, NCK2, ZNF248, HSD17B7, TGM3, ARMCX3, CHD1L, NBEA, PPIP5K2, PPM1K, RABEPK, CEP72, BDH1, MGAM, ESF1, PRX, LGALS7, SORCS3, DYRK2, PACS1, SLIT2, FNIP2, RAP2A, NUDT15, SNTB1,
DUSP12

Gene set: uterine cervix
